Organism: Mus musculus
Source: Gene Ontology annotations
Aspect: biological process
Evidence codes: IMP mutant phenotype; ISO sequence orthology

Genes annotated directly (2):
- Xiap (X-linked inhibitor of apoptosis): involved in, IMP PMID:30389919
- Prdx5 (peroxiredoxin 5): involved in, ISO

GO term: regulation of apoptosis involved in tissue homeostasis
Any process that modulates the occurrence or rate of cell death by apoptosis that results in the maintenance of the steady-state number of cells within a tissue.
Identifier: GO:0060785
Parent terms: is a regulation of apoptotic process; part of homeostasis of number of cells within a tissue
